Gene list: CDC3
Organism: Saccharomyces cerevisiae
Source: YeastEnrichr library PPI Hubs BioGRID 2018
Set type: interaction partners of the named gene

Genes (148):
- KOG1 (ubiquitin-binding TORC1 subunit KOG1)
- MPP10 (rRNA-processing protein MPP10)
- CCT6 (chaperonin-containing T-complex subunit CCT6)
- HOF1 (formin-binding protein HOF1)
- SKN7 (kinase-regulated stress-responsive transcription factor SKN7)
- SES1 (serine--tRNA ligase SES1)
- RPT5 (proteasome regulatory particle base subunit RPT5)
- NFI1 (SUMO ligase NFI1)
- MPS3 (Mps3p)
- BUD27 (prefoldin-like protein)
- CLA4 (serine/threonine protein kinase CLA4)
- HSL1 (protein kinase HSL1)
- ATG1 (serine/threonine protein kinase ATG1)
- CTF19 (Ctf19p)
- YAF9 (YEATS domain-containing protein YAF9)
- SPT7 (SAGA histone acetyltransferase complex subunit SPT7)
- KIN3 (serine/threonine protein kinase KIN3)
- VPS53 (Vps53p)
- ENT2 (epsin)
- STV1 (H(+)-transporting V0 sector ATPase subunit a)
- IPI3 (chromatin-binding/pre-rRNA-processing protein IPI3)
- SAC3 (Sac3p)
- GCN5 (histone acetyltransferase GCN5)
- THR4 (threonine synthase THR4)
- SIZ1 (SUMO ligase SIZ1)
- HHT1 (histone H3)
- ATG33 (Atg33p)
- GIN4 (protein kinase GIN4)
- SPR3 (septin SPR3)
- CHA4 (Cha4p)
- BNA3 (kynurenine--oxoglutarate transaminase)
- CDC10 (septin CDC10)
- NDL1 (Ndl1p)
- BUB2 (Bub2p)
- NAB2 (mRNA-binding protein NAB2)
- RVB2 (RuvB family ATP-dependent DNA helicase reptin)
- REC107 (Rec107p)
- MGM1 (dynamin-related GTPase MGM1)
- HHT2 (histone H3)
- DID2 (Did2p)
- RPT4 (proteasome regulatory particle base subunit RPT4)
- SNX41 (Snx41p)
- VPS5 (sorting nexin 1)
- NOT3 (CCR4-NOT core subunit NOT3)
- TAF5 (chromatin modification protein)
- BOI1 (Boi1p)
- MUM2 (Mum2p)
- CPR7 (peptidylprolyl isomerase CPR7)
- SMT3 (SUMO family protein SMT3)
- HSK3 (Hsk3p)
- FRT1 (Frt1p)
- LGE1 (Lge1p)
- COY1 (CCAAT displacement transcription factor COY1)
- VPS60 (Vps60p)
- NNF1 (MIND complex subunit NNF1)
- YSP2 (Ysp2p)
- SHS1 (septin SHS1)
- KAR3 (Kar3p)
- SEC11 (signal peptidase complex catalytic subunit SEC11)
- SMY1 (Smy1p)
- SNF7 (ESCRT-III subunit protein SNF7)
- DHH1 (DExD/H-box ATP-dependent RNA helicase DHH1)
- YCK2 (serine/threonine protein kinase YCK2)
- SPC29 (Spc29p)
- RVB1 (RuvB family ATP-dependent DNA helicase pontin)
- CDC12 (septin CDC12)
- GCN20 (putative AAA family ATPase GCN20)
- YET3 (Yet3p)
- KEL1 (Kel1p)
- PSK1 (serine/threonine protein kinase PSK1)
- SHO1 (osmosensor SHO1)
- UBC9 (E2 SUMO-conjugating protein UBC9)
- TLG1 (Tlg1p)
- END3 (End3p)
- COG3 (Golgi transport complex subunit COG3)
- NIP100 (Nip100p)
- TDA11 (Tda11p)
- SPC24 (kinetochore-associated Ndc80 complex subunit SPC24)
- SPC72 (gamma-tubulin complex subunit SPC72)
- BNI5 (Bni5p)
- LAM4 (Lam4p)
- CCT3 (chaperonin-containing T-complex subunit CCT3)
- BNI1 (formin BNI1)
- ULP1 (SUMO protease ULP1)
- BIL1 (Bil1p)
- SPT10 (Spt10p)
- VAM7 (Vam7p)
- MDM1 (Mdm1p)
- SEC10 (exocyst subunit SEC10)
- LNP1 (Lnp1p)
- NNF2 (Nnf2p)
- RAD53 (serine/threonine/tyrosine protein kinase RAD53)
- SHE9 (She9p)
- RCF1 (respiratory supercomplex assembly factor RCF1)
- GIM5 (Gim5p)
- GYP5 (GTPase-activating protein GYP5)
- CDC28 (cyclin-dependent serine/threonine-protein kinase CDC28)
- CMR1 (Cmr1p)
- TIP20 (Tip20p)
- YPL216W (uncharacterized protein)
- RAD26 (DNA-dependent ATPase RAD26)
- BNR1 (formin BNR1)
- GTA1 (Gta1p)
- BOS1 (Bos1p)
- FPT1 (chromatin-associated RNAPIII regulator FPT1)
- BCK1 (mitogen-activated protein kinase kinase kinase BCK1)
- BLI1 (Bli1p)
- STP22 (ubiquitin-binding ESCRT-I subunit protein STP22)
- PDS5 (sister chromatid cohesion factor PDS5)
- NCA2 (Nca2p)
- MAD1 (coiled-coil domain-containing protein MAD1)
- NIS1 (Nis1p)
- HOM2 (aspartate-semialdehyde dehydrogenase)
- NUF2 (kinetochore-associated Ndc80 complex subunit NUF2)
- SNX4 (Snx4p)
- HSP78 (chaperone ATPase HSP78)
- HSP31 (glutathione-independent methylglyoxalase)
- DSN1 (MIND complex subunit DSN1)
- ULS1 (translocase ULS1)
- CIK1 (Cik1p)
- ESA1 (NuA4 histone acetyltransferase complex catalytic subunit ESA1)
- UBC
- LPX2 (Lpx2p)
- STE20 (mitogen-activated protein kinase kinase kinase kinase STE20)
- PAC10 (tubulin-binding prefolding complex subunit PAC10)
- FMP32 (Fmp32p)
- KCC4 (serine/threonine protein kinase)
- CDC11 (septin CDC11)
- VPS54 (Vps54p)
- SEC22 (SNAP receptor SEC22)
- FMP27 (Fmp27p)
- TAF1 (histone acetyltransferase)
- BZZ1 (Bzz1p)
- BFR1 (Bfr1p)
- ATG11 (autophagy protein ATG11)
- MRP8 (Mrp8p)
- GIM4 (tubulin-binding prefolding complex subunit GIM4)
- AAT2 (aspartate transaminase AAT2)
- IFA38 (ketoreductase)
- RPN7 (proteasome regulatory particle lid subunit RPN7)
- CDC3 (septin CDC3)
- YTA7 (chromatin segregase YTA7)
- CNL1 (Cnl1p)
- IVY1 (Ivy1p)
- GIS2 (mRNA-binding translational activator GIS2)
- EXO84 (exocyst subunit EXO84)
- SBP1 (Sbp1p)
- AME1 (Ame1p)
